Structure: R6_hyp
Species: Caenorhabditis elegans
Database: Alliance of Genome Resources curated wild-type expression
Description: Male sensory ray 6 hypodermal cell, fuses with hypodermal syncytium
Identifier: WBbt:0004792
Parent terms: is a hyp7 precursor cell

Genes expressed here (4):
- mab-20 (Semaphorin-2A): (Nematoda Life Stage, in situ reporter) PMID:10648234
- plx-1 (Sema domain-containing protein): (Nematoda Life Stage, in situ reporter) PMID:11959816; (Nematoda Life Stage, in situ reporter) PMID:15073148
- dpy-11 (Thioredoxin-related transmembrane protein 1): (Nematoda Life Stage, in situ reporter) PMID:11874914
- eff-1 (Protein kinase domain-containing protein): (Nematoda Life Stage, in situ reporter) PMID:11879640
